# Zollinger-Ellison syndrome

Organism: Xenopus laevis
Source: Alliance of Genome Resources disease annotations
Evidence codes: IEA electronic annotation

A syndrome that is characterized by the development of a one or more tumors (gastrinoma) in the pancreas, duodenum, or both that secrete excessive levels of gastrin, a hormone that stimulates production of acid by the stomach.

Associated genes (5):
- igf1r.S (insulin like growth factor 1 receptor S homeolog): marker via orthology, IEA based on IGF1R (Hsa)
- igf1r.L (insulin like growth factor 1 receptor L homeolog): marker via orthology, IEA based on IGF1R (Hsa)
- alb.S (albumin S homeolog): marker via orthology, IEA based on ALB (Hsa)
- egf.L (epidermal growth factor L homeolog): implicated via orthology, IEA based on EGF (Hsa)
- alb.L (albumin L homeolog): marker via orthology, IEA based on ALB (Hsa)

Identifier: DOID:0050782
Parent terms: is a peptic ulcer disease; is a stomach disease; is a Paraneoplastic Endocrine Syndromes; is a Gastrointestinal Neoplasms
